Organism: Sus scrofa
Source: Gene Ontology annotations
Aspect: molecular function
Evidence codes: IBA biological aspect of ancestor; IEA electronic annotation; ISS sequence or structural similarity

Genes annotated directly (4):
- ALPK1 (alpha kinase 1): enables, IBA; IEA
- FUOM (fucose mutarotase): enables, IEA
- FBP1 (fructose-bisphosphatase 1): enables, ISS
- GPI (glucose-6-phosphate isomerase): enables, IBA

Further genes annotated to more specific terms (42):
PLOD1, P4HA2, SLC2A3, P3H2, PLOD3, LMAN2, PHYH, MBL1, OGFOD1, MBL2, ACR, HK2, P4HA3, ENG, OGFOD3, OGFOD2, LMAN2L, P4HTM, LMAN1L, ASGR2, CLEC17A, PFKM, IGF2R, PYGL, PLOD2,
EGLN3, HK1, COLEC11, P4HA1, COLEC10, HK3, P3H3, MRC1, SLC2A8, LMAN1, CLN5, SELP, ALDOA, EGLN1, P3H1, HKDC1, RAB4B

GO term: monosaccharide binding
Binding to a monosaccharide. Monosaccharides are the simplest carbohydrates; they are polyhydroxy aldehydes H[CH(OH)]nC(=O)H or polyhydroxy ketones H[CHOH]nC(=O)[CHOH]mH with three or more carbon atoms. They form the constitutional repeating units of oligo- and polysaccharides.
Identifier: GO:0048029
Parent terms: is a carbohydrate binding; is a small molecule binding
Child terms with annotated genes: galactose binding (1); D-glucose binding (7); D-mannose binding (14); L-ascorbic acid binding (17); fucose binding (5); fructose binding (2)
